cellular response to unfolded protein
Rattus norvegicus, Gene Ontology annotations

Any process that results in a change in state or activity of a cell (in terms of movement, secretion, enzyme production, gene expression, etc.) as a result of an unfolded protein stimulus.

Identifier: GO:0034620
Parent terms: is a response to unfolded protein; is a cellular response to topologically incorrect protein
Child terms with annotated genes: endoplasmic reticulum unfolded protein response (67); mitochondrial unfolded protein response (4)
Aspect: biological process
Evidence codes: IBA biological aspect of ancestor; IEA electronic annotation; ISO sequence orthology; ISS sequence or structural similarity

Genes annotated directly (10):
- Daxx (death-domain associated protein): involved in, ISS; ISO
- Derl1 (derlin 1): acts upstream of or within, ISO
- Ern1 (endoplasmic reticulum to nucleus signaling 1): involved in, IEA; ISO
- Hspb8 (heat shock protein family B (small) member 8): involved in, IEA; IBA; ISO
- Optn (optineurin): involved in, ISS; ISO
- Pmp22 (peripheral myelin protein 22): acts upstream of or within, ISO
- Rhbdd1 (rhomboid domain containing 1): involved in, ISS; IBA; IEA; ISO
- Tm7sf3 (transmembrane 7 superfamily member 3): involved in, ISS; IEA; ISO
- Tmbim6 (transmembrane BAX inhibitor motif containing 6): involved in, IBA; ISO
- Umod (uromodulin): acts upstream of or within, ISO

Genes annotated directly: involved in, ISO (4):
Bag3, Hsf1, Hspa1a, Hspa1b

Further genes annotated to more specific terms (67):
- Eif2ak2 (eukaryotic translation initiation factor 2-alpha kinase 2)
- Atf6b (activating transcription factor 6 beta)
- Hspd1 (heat shock protein family D (Hsp60) member 1)
- Atf3 (activating transcription factor 3)
- Ern2 (endoplasmic reticulum to nucleus signaling 2)
- Tmtc4 (transmembrane O-mannosyltransferase targeting cadherins 4)
- Creb3 (cAMP responsive element binding protein 3)
- Qrich1 (glutamine-rich 1)
- Derl2 (derlin 2)
- Xbp1 (X-box binding protein 1)
- Stc2 (stanniocalcin 2)
- Nfe2l2 (NFE2 like bZIP transcription factor 2)
- Erlec1 (endoplasmic reticulum lectin 1)
- Selenos (selenoprotein S)
- Abcb10 (ATP binding cassette subfamily B member 10)
- Herpud2 (HERPUD family member 2)
- Ptpn1 (protein tyrosine phosphatase, non-receptor type 1)
- Aatf (apoptosis antagonizing transcription factor)
- Fgf21 (fibroblast growth factor 21)
- Tmed2 (transmembrane p24 trafficking protein 2)
- Serp1 (stress-associated endoplasmic reticulum protein 1)
- Atf4 (activating transcription factor 4)
- Prnp (prion protein)
- Yod1 (YOD1 deubiquitinase)
- Os9 (OS9, endoplasmic reticulum lectin)
- Ppp1r15a (protein phosphatase 1, regulatory subunit 15A)
- ENSRNOG00000065699
- Tbl2 (transducin (beta)-like 2)
- Ermp1 (endoplasmic reticulum metallopeptidase 1)
- Cdk5rap3 (CDK5 regulatory subunit associated protein 3)
- Dnajc10 (DnaJ heat shock protein family (Hsp40) member C10)
- Ddit3 (DNA-damage inducible transcript 3)
- Eif2ak4 (eukaryotic translation initiation factor 2 alpha kinase 4)
- Hspa5 (heat shock protein family A (Hsp70) member 5)
- Stub1 (STIP1 homology and U-box containing protein 1)
- Pdia6 (protein disulfide isomerase family A, member 6)
- Derl3 (derlin 3)
- Ifng (interferon gamma)
- Ccnd1 (cyclin D1)
- Amfr (autocrine motility factor receptor)
- Zbtb8os (zinc finger and BTB domain containing 8 opposite strand)
- Asb9 (ankyrin repeat and SOCS box-containing 9)
- Bhlha15 (basic helix-loop-helix family, member a15)
- Eif2s1 (eukaryotic translation initiation factor 2 subunit alpha)
- Casp12 (caspase 12)
- Stat3 (signal transducer and activator of transcription 3)
- Asb11 (ankyrin repeat and SOCS box containing 11)
- Rpap2 (RNA polymerase II associated protein 2)
- Creb3l1 (cAMP responsive element binding protein 3-like 1)
- Parp16 (poly (ADP-ribose) polymerase family, member 16)
- Vapb (VAMP associated protein B and C)
- Sirt1 (sirtuin 1)
- Rnf7 (ring finger protein 7)
- Ero1a (endoplasmic reticulum oxidoreductase 1 alpha)
- Eif2ak3 (eukaryotic translation initiation factor 2 alpha kinase 3)
- Dnajc3 (DnaJ heat shock protein family (Hsp40) member C3)
- Rtcb (RNA 2',3'-cyclic phosphate and 5'-OH ligase)
- Atf6 (activating transcription factor 6)
- Herpud1 (homocysteine inducible ER protein with ubiquitin like domain 1)
- Parp6 (poly (ADP-ribose) polymerase family, member 6)
- Hspd1l1 (heat shock protein family D (Hsp60) member 1 like 1)
- Ero1b (endoplasmic reticulum oxidoreductase 1 beta)
- Agr2 (anterior gradient 2, protein disulphide isomerase family member)
- Wfs1 (wolframin ER transmembrane glycoprotein)
- Pias2 (protein inhibitor of activated STAT, 2)
- Ifnb1 (interferon beta 1)
- Parp8 (poly (ADP-ribose) polymerase family, member 8)
